Organism: Sus scrofa
Source: Gene Ontology annotations
Aspect: biological process
Evidence codes: IEA electronic annotation; ISS sequence or structural similarity

Genes annotated directly (4):
- GPR15 (G protein-coupled receptor 15): involved in, IEA
- GPR15LG (G protein-coupled receptor 15 ligand): involved in, IEA
- MSN (moesin): involved in, ISS
- S1PR1 (sphingosine-1-phosphate receptor 1): involved in, IEA

Further genes annotated to more specific terms (12):
- A0A8W4FHP1
- CCL26 (C-C motif chemokine ligand 26)
- CCL3L1 (chemokine (C-C motif) ligand 3-like 1)
- CCR2 (C-C motif chemokine receptor 2)
- CCR6 (C-C motif chemokine receptor 6)
- CXCL11 (C-X-C motif chemokine ligand 11)
- CXCL16 (C-X-C motif chemokine ligand 16)
- F11R (F11 receptor)
- GPR183 (G protein-coupled receptor 183)
- ITGAL (integrin subunit alpha L)
- LOC102166402 (Xg glycoprotein (Xg blood group))
- SLC12A2 (solute carrier family 12 member 2)

GO term: T cell migration
The movement of a T cell within or between different tissues and organs of the body.
Identifier: GO:0072678
Synonyms: T lymphocyte migration; T-cell migration; T-lymphocyte migration
Parent terms: is a lymphocyte migration
Child terms with annotated genes: T cell chemotaxis (7); thymocyte migration (1); T cell extravasation (4)
